Transcription factor: Mixl1 (Mix paired-like homeobox)
Species: Mus musculus
Database: TFLink, small-scale evidence

Targets (3):
- Kdr (kinase insert domain protein receptor): inferred by curator [TRRUST]; PMID 22265737, 29087512
- Gsc (goosecoid homeobox): inferred by curator [TRRUST]; PMID 29087512, 19711456, 22164283
- Pdgfra (platelet derived growth factor receptor, alpha polypeptide): inferred by curator [TRRUST]; PMID 22265737, 29087512, 22164283
